Organism: Homo sapiens
Source: Enrichr library lncHUB lncRNA Co-Expression
Set type: genes whose expression correlates most with the named gene across public RNA-seq samples
Resource: https://amp.pharm.mssm.edu/lnchub/

Genes (100):
- INAFM1 (InaF motif containing 1)
- MSX1 (msh homeobox 1)
- FAM186A (family with sequence similarity 186 member A)
- BCL7C (BAF chromatin remodeling complex subunit BCL7C)
- OR2Z1 (olfactory receptor family 2 subfamily Z member 1)
- CDPF1 (cysteine rich DPF motif domain containing 1)
- WASHC1 (WASH complex subunit 1)
- OR6S1 (olfactory receptor family 6 subfamily S member 1)
- OR2F2 (olfactory receptor family 2 subfamily F member 2)
- LENG1 (leukocyte receptor cluster member 1)
- DNLZ (DNL-type zinc finger)
- LENG9 (leukocyte receptor cluster member 9)
- PDZD7 (PDZ domain containing 7)
- OR4K2 (olfactory receptor family 4 subfamily K member 2)
- OR9Q1 (olfactory receptor family 9 subfamily Q member 1)
- PROP1 (PROP paired-like homeobox 1)
- SPMAP1 (sperm microtubule associated protein 1)
- ELOB (elongin B)
- ANKDD1A (ankyrin repeat and death domain containing 1A)
- PLAC8L1 (PLAC8 like 1)
- RFXANK (regulatory factor X associated ankyrin containing protein)
- OR2T3 (olfactory receptor family 2 subfamily T member 3)
- SPRN (shadow of prion protein)
- BRICD5 (BRICHOS domain containing 5)
- PMFBP1 (polyamine modulated factor 1 binding protein 1)
- GOLGA6C (golgin A6 family member C)
- RBMX2 (RNA binding motif protein X-linked 2)
- OR2B3 (olfactory receptor family 2 subfamily B member 3)
- CCDC107 (coiled-coil domain containing 107)
- MINAR2 (membrane integral NOTCH2 associated receptor 2)
- RANGRF (RAN guanine nucleotide release factor)
- P2RY11 (purinergic receptor P2Y11)
- GOLGA8F (golgin A8 family member F)
- OR6Y1 (olfactory receptor family 6 subfamily Y member 1)
- OR4C5 (olfactory receptor family 4 subfamily C member 5)
- GADD45GIP1 (GADD45G interacting protein 1)
- ZNF688 (zinc finger protein 688)
- ZNF358 (zinc finger protein 358)
- THTPA (thiamine triphosphatase)
- DPM3 (dolichyl-phosphate mannosyltransferase subunit 3, regulatory)
- CCT8L2 (chaperonin containing TCP1 subunit 8 like 2)
- OR4D9 (olfactory receptor family 4 subfamily D member 9)
- NEIL1 (nei like DNA glycosylase 1)
- NDUFA3 (NADH:ubiquinone oxidoreductase subunit A3)
- TRIR (telomerase RNA component interacting RNase)
- C19orf18 (chromosome 19 open reading frame 18)
- NFILZ (NFIL3 like basic leucine zipper)
- OR2T34 (olfactory receptor family 2 subfamily T member 34)
- CDK3 (cyclin dependent kinase 3)
- LAMTOR4 (late endosomal/lysosomal adaptor, MAPK and MTOR activator 4)
- DUSP21 (dual specificity phosphatase 21)
- NR2C2AP (nuclear receptor 2C2 associated protein)
- KCNJ14 (potassium inwardly rectifying channel subfamily J member 14)
- SLC19A4P (solute carrier family 19 member 4, pseudogene)
- SURF2 (surfeit 2)
- OR4D11 (olfactory receptor family 4 subfamily D member 11)
- SLC35G4 (solute carrier family 35 member G4)
- SLC36A3 (solute carrier family 36 member 3)
- MRPL55 (mitochondrial ribosomal protein L55)
- PNKP (polynucleotide kinase 3'-phosphatase)
- DAOA (D-amino acid oxidase activator)
- CYLC2 (cylicin 2)
- NOSIP (nitric oxide synthase interacting protein)
- EVA1B (eva-1 homolog B)
- NPFF (neuropeptide FF-amide peptide precursor)
- OR10G3 (olfactory receptor family 10 subfamily G member 3)
- EXD3 (exonuclease 3'-5' domain containing 3)
- TMEM225 (transmembrane protein 225)
- BCL2L2-PABPN1 (BCL2L2-PABPN1 readthrough)
- TEX54 (testis expressed 54)
- METTL26 (methyltransferase like 26)
- TRAPPC5 (trafficking protein particle complex subunit 5)
- TAAR5 (trace amine associated receptor 5)
- EMC9 (ER membrane protein complex subunit 9)
- ZNF692 (zinc finger protein 692)
- OR5C1 (olfactory receptor family 5 subfamily C member 1)
- OR52B2 (olfactory receptor family 52 subfamily B member 2)
- OR2M7 (olfactory receptor family 2 subfamily M member 7)
- OR8K1 (olfactory receptor family 8 subfamily K member 1)
- OR2B11 (olfactory receptor family 2 subfamily B member 11)
- OR1A2 (olfactory receptor family 1 subfamily A member 2)
- OR51V1 (olfactory receptor family 51 subfamily V member 1)
- OR1K1 (olfactory receptor family 1 subfamily K member 1)
- CATSPER4 (cation channel sperm associated 4)
- UBXN11 (UBX domain protein 11)
- OR2T27 (olfactory receptor family 2 subfamily T member 27)
- SLC35G3 (solute carrier family 35 member G3)
- PAXX (PAXX non-homologous end joining factor)
- RAD9A (RAD9 checkpoint clamp component A)
- OR5W2 (olfactory receptor family 5 subfamily W member 2)
- MRPL23 (mitochondrial ribosomal protein L23)
- FAM221B (family with sequence similarity 221 member B)
- RPL27A (ribosomal protein L27a)
- SLC35G5 (solute carrier family 35 member G5)
- OR2T7 (olfactory receptor family 2 subfamily T member 7 (gene/pseudogene))
- PET100 (PET100 cytochrome c oxidase chaperone)
- ATP5F1D (ATP synthase F1 subunit delta)
- ZNF205 (zinc finger protein 205)
- NAA38 (N-alpha-acetyltransferase 38, NatC auxiliary subunit)
- CBLL2 (Cbl proto-oncogene like 2)

Set: LINC01922
